Disease: autosomal recessive limb-girdle muscular dystrophy type 2W
Species: Homo sapiens
Database: Rat Genome Database disease ontology annotations
Description: An autosomal recessive limb-girdle muscular dystrophy that has material basis in compound heterozygous mutation in the LIM zinc finger domain containing 2 gene (LIMS2) on chromosome 2q14.
Identifier: DOID:0110288
Synonyms: autosomal recessive muscular dystrophy with cardiomyopathy and triangular tongue; LGMD2W; limb-girdle muscular dystrophy, type 2W
Parent terms: is a autosomal recessive limb-girdle muscular dystrophy
Evidence codes: IAGP association of genotype and phenotype

Genes annotated directly (1):
- LIMS2 (LIM zinc finger domain containing 2): IAGP from ClinVar; IAGP from OMIM; IAGP from ClinVar PMID:16199547; 4 more
